# NCIH196_LUNG

Organism: Homo sapiens
Source: Harmonizome dataset CCLE Cell Line Proteomics
Set type: cell line
Association: gene-cell line associations by differential expression of genes across cell lines
Measurement: protein expression by mass spectrometry

Small Cell Lung Cancer cell line (Cancer Cell Line Encyclopedia)

Genes (316):
TRIM11, BCOR, CDK11B, BOD1, FOXJ2, PARD6B, ALG14, OXSM, RPE, OSBPL10, UBN2, IBA57, DTWD1, ERO1B, MED12, RHOF, HYCC2, PHLDB3, ZBTB7B, SDR16C5, SLC9A8, MED22, LRSAM1, JADE2, SRI,
STXBP6, BAG4, ITGB2, AGFG1, STK32C, UBE2L6, OSTF1, VSIR, PTPRC, CHEK1, DNMT3B, TERF1, RAB11FIP2, NT5DC3, CASP8, CLASP1, MMADHC, RBMX2, WIPI2, PICALM, LIN7A, BKGD, CETN3, IMMT, ALDH3A1,
APOL2, DDX4, GAA, KIF5A, TBC1D23, KIF13A, PWP2, ARPC4, TOR1AIP1, MCL1, OCIAD2, PRMT6, SCN11A, AP5S1, YWHAQ, ITGB1BP1, THRAP3, TSLIG3C, RAP1GAP2, STARD13, AK5, BAZ1A, FKBP5, BABAM2, PSMB7,
ZEB2, NSF, PSIP1, SYNCRIP, SH3GLB2, GOLIM4, ATE1, HADHB, EIF4G1, MRTFA, KIF4A, TCF7L2, TMPO, PPIL4, GNPTG, WWTR1, KRT16, CPSF3, OTUD5, EPS8L1, COMTD1, PAIP1, INPP5D, GDAP2, FGD1,
EIF3D, TXN2, GSDMD, GNL3L, CPSF6, CPNE3, RRN3, MRPL43, PLIN4, CDK6, MAGEC1, DVL3, GNG12, HAUS1, POLR2E, LLGL2, MANSC1, E2F5, EIF4ENIF1, C8orf82, NUDT14, SERPINB8, TMX1, CAT, KRT18,
CD40, MT2A, SRSF1, SMARCA1, LETM1, IFNAR1, ELP3, BOLA3, TSPAN4, UTP25, TLE5, DNMBP, RMND5A, ATP9B, RBBP4, BLOC1S1, RAB17, ZNF629, PNO1, ICE2, PPP2R1B, RASSF7, ESRP1, RBPMS, IGBP1,
UFM1, EIF4E2, PTPRJ, APOBEC3C, TRMT61B, JAK3, RNF185, CSPP1, KRT6A, INSL6, CLEC16A, GTPBP3, CCNC, TMEM167B, WDTC1, PTMA, DPH1, NCBP1, EPS15, FBXL15, RPL11, UCHL3, USP40, ATF7IP, DHX29,
SIAH2, PAK1, KRT1, TXNRD1, MGRN1, ADGRG1, ZBTB9, KIF2A, ADH5, PPP1CA, MRPL11, SLPI, ANXA5, JARID2, CDC42SE2, NDUFS4, NHP2, ITPA, PHYKPL, PTS, RACK1, MINDY1, ZNF219, TAMM41, PPP1R16A,
SNRPD2, CADPS, ANKRD52, ARHGAP12, PLOD3, CALD1, CDH17, SNX8, GRHL2, DOCK9, NUP153, HLTF, DST, MB21D2, DOCK5, ACBD3, MID2, MICB, ENY2, LTN1, GGA1, TIMM21, SESN2, RBM27, SLC25A16,
RAB8A, DNAAF10, EIF2B3, ARHGAP8, VAPB, KLHL7, FBXL17, SUPT7L, CNOT4, DHX34, DHODH, CMAS, ACSL3, DCUN1D5, MEX3C, ARAP1, JOSD1, MRPS33, TSPAN10, TXNDC5, SUPT4H1, GMPPA, VTN, RNF6, INTS11,
FBRS, TEAD4, PIN1, EARS2, AAGAB, BOP1, IDH1, ACSF3, TRUB2, PTGFRN, FCSK, TINF2, SSU72, SARS1, NOSIP, PDK1, FAM114A2, TAF15, TMED4, KLHL13, MBD2, NOSTRIN, SCD, ID1, ZNF385A,
SACK1G, LAMTOR2, STAMBPL1, MEA1, ATG101, ZMAT2, XXYLT1, NADSYN1, CAMSAP3, NIT2, ATP5MF-PTCD1, FOXE1, TRAF3, TTC12, PCNA, LRP12, FERMT1, ACO2, IL13RA2, PDLIM3, POP7, MAN2C1, DDOST, STC2, CARD8,
ADPRH, ATXN10, TUFM, DTYMK, HOOK2, TAOK3, STAM2, MARS2, FDXR, UROS, PML, MRPS28, RIPK2, MAST2, SLC7A5, MAPK13

Link: https://depmap.org/portal/cell_line/NCIH196_LUNG
